# CME-1

Organism: Homo sapiens
Source: Enrichr library DepMap WG CRISPR Screens Broad CellLines 2019
Set type: genes whose CRISPR knockout reduces the fitness of a cancer cell line
Resource: https://depmap.org/

Genes (411):
TMED10, SOX15, SNRPA, MRPL48, RNASEH2A, TRMT61A, ZC3H10, DMAC1, RHOA, ILK, VPS45, SS18, NSFL1C, MRPL23, TIE1, PRLHR, CCSAP, COMMD5, LLPH, COL17A1, MTCH2, ZZZ3, ZNF205, FOXD4L5, NDUFB7,
CHLSN, TRMT10C, FBXW12, RANBP1, ASF1B, TRMT6, JHY, TIMM17A, SIVA1, CDH2, CABP4, BDH2, WRAP53, EP300, NDUFS8, BET1, FBXL13, PPHLN1, DDX39B, MRM2, MYL6B, ELMO2, MINDY1, LMNB1, GABPB1,
NDUFS3, HSD11B2, WWTR1, INTS12, PXN, SLX9, WDR83, TAF3, KAT7, UTP6, CA5A, TULP1, LIN52, KAT14, COQ5, MTERF4, SUPT3H, KPNA6, CPAP, NUP58, TEKTIP1, CIAO2A, RAPH1, HSPA8, RHPN1,
PDCD6IP, EXT2, CMTM4, TIPRL, EGLN2, COG7, ATRN, TAF4, DIS3L, BRD8, ADAT3, FUT4, FAM120A2P, HSPA1L, HAPLN4, CDS2, COA6, COG6, RPS10, OR10T2, CLPB, CALML5, LST1, GPI, CTNND1,
HOXA5, OXA1L, ARPC5, HCRTR1, YAP1, TRNAU1AP, HK2, CTNNA1, PFDN4, USP1, APC, NUFIP1, CCDC137, AHRR, SEMA3F, SLC16A5, NME6, MZF1, CEP152, JUNB, FOSL1, CTC1, CDC42EP1, SNAP29, E2F3,
SAMD4B, MYCBP, CSDE1, CYB5B, COQ7, GTF2H2, WDR59, NGDN, SERF2, DDX19B, CDK5RAP2, PTAR1, FAHD2B, CPAMD8, TOMM70, RHOG, TEFM, LSM10, HS6ST1, KCTD10, NPIPB5, MYO18A, RELA, PIGY, LRIT1,
UBE2Z, EMC2, ENSA, MLX, SLC31A1, BLM, PSAT1, ACLY, FGFR1OP2, LCE1E, TUSC2, PTPRU, ARID3A, SCNM1, HAO2, CEP135, ESPN, TNPO1, NDUFB9, MMP17, GLG1, B4GALT3, ATAD3B, ARID2, ZNF133,
SUPT20H, GNG13, SPTAN1, POLG, CBX7, RAX2, CD2BP2, ALG6, CDC25A, MED25, CEPT1, SURF1, WASHC3, COX4I1, RABL2A, MAEA, KDSR, H2AC17, ARF1, NPTX1, DEPDC1, ATP5PB, CDCA3, FOXC1, TMEM240,
TAF11, GATA6, CIT, BIN1, ESCO2, TP53, EML6, CSKMT, RNF41, MEAK7, ARPC2, HSP90AB1, TRUB2, MARK2, PEX1, MRTFA, HNRNPA2B1, DPH1, HNRNPCL1, RPS26, NSRP1, FOXC2, GATAD2A, KIF22, LEMD2,
ISOC2, RMI2, TRIT1, TADA2B, NFATC2IP, CEACAM6, EXOC2, MEMO1, MED31, WDR93, GPAT2, SOCS3, KMT5A, OSBP, DNMT1, GET4, ACSL3, POLR1G, LRWD1, RAVER1, TADA1, C19orf25, VPS54, SLC4A5, ATXN7L3,
TMA7, TM9SF2, TEAD4, POLE3, CCP110, RAD54L, TTC14, EIF4E2, CPT1B, KCNC4, TAF12, HNRNPUL2, RIF1, NAP1L1, SLC25A34, MEAF6, ANKRD11, EIF3J, PDE12, SMG8, SMARCA4, DLX3, RBX1, RITA1, AAAS,
MRPS28, TRAPPC6A, DNAJB6, CSH2, TMEM64, CDK12, POTEI, TBP, KRTAP10-3, KIF20A, OGFR, TFAP2D, MYB, LRRC75A, TREML2, XPOT, LINC02875, PA2G4, ZNF335, PAK2, STT3B, ARHGEF7, TRIR, OTX1, NOCT,
GTF2F1, PDS5A, ACTG1, NEMF, UBIAD1, PHC1, KMT2A, NEK6, ERBB2, ACTR3, DCAKD, TMED9, USP6, MRPL22, TMEM11, LENG1, MRPS2, RNASEH2B, MTG1, CBLN1, SMCHD1, ACHE, RRAGA, SLIRP, KRT17,
ARID3B, MSRB1, HNRNPA1L2, OVGP1, ATP23, PLIN4, PDCL, CHTF18, FEM1A, FIGNL1, MTRNR2L1, PRAM1, ICMT, DNM1, PPP1CC, GAB4, LAMTOR1, NPIPA5, SLC25A28, BIRC6, DPPA2, ARHGAP11B, CEP55, ITGAV, PDGFRA,
FANCM, OTUD6B, BCAN, STN1, SCAF8, NGLY1, ATP5PF, ANKS6, REXO2, GON4L, TAF1A, CTU1, RIC8A, ACTR5, ATP5MG, PRP4K, FLOT1, RPP25L, KLF16, WHAMM, SEPHS1, CTSF, ELP4, NKX2-5, PTTG1,
EXT1, PRR22, WBP1L, SRD5A3, ANKRD35, CASKIN1, TAF5L, TRAF4, ELAVL1, TXN2, PCDH7, TIGD1, DPH2, FCGR1BP, VKORC1L1, RFC1, DMRTA2, GTPBP10, BTAF1, JAK1, PCNT, TEAD3, ZBTB7A, RFFL, PNISR,
MRPL51, WDR83OS, DIAPH3, CTBP2, DNAJC19, CLTB, PSRC1, EPC2, RPUSD3, MUS81, TAF6L
